Organism: Mus musculus
Source: Gene Ontology annotations
Aspect: biological process
Evidence codes: IEA electronic annotation; IEP expression pattern; IMP mutant phenotype

Genes annotated directly (7):
- Impdh2 (inosine monophosphate dehydrogenase 2): acts upstream of or within, IMP PMID:12944494
- Pura (purine rich element binding protein A): acts upstream of or within, IMP (occurs in spleen) PMID:12972605; IMP (occurs in thymus) PMID:12972605
- Hells (helicase, lymphoid specific): involved in, IEP PMID:10781083
- Impdh1 (inosine monophosphate dehydrogenase 1): acts upstream of or within, IMP PMID:12944494
- Flt3 (FMS-like tyrosine kinase 3): involved in, IMP PMID:18469816
- Hprt1 (hypoxanthine phosphoribosyltransferase 1): acts upstream of or within, IMP PMID:12944494
- Cd70 (CD70 antigen): involved in, IEA

Further genes annotated to more specific terms (88):
- Wnt4 (WNT family member 4)
- Rag2 (recombination activating gene 2)
- Il7r (interleukin 7 receptor)
- Msn (moesin)
- Fyn (Fyn proto-oncogene, Src family tyrosine kinase)
- Slamf1 (signaling lymphocytic activation molecule family member 1)
- Cd40lg (CD40 ligand)
- Ifnb1 (interferon beta 1, fibroblast)
- Cd209a (CD209a antigen)
- Vpreb1a (V-set pre-B cell surrogate light chain 1A)
- Il9 (interleukin 9)
- Il23a (interleukin 23, alpha subunit p19)
- Cr2 (complement receptor 2)
- Trp53 (transformation related protein 53)
- Il15 (interleukin 15)
- Itgad (integrin, alpha D)
- Nfkbiz (nuclear factor of kappa light polypeptide gene enhancer in B cells inhibitor, zeta)
- Slamf6 (SLAM family member 6)
- Tnfrsf4 (tumor necrosis factor receptor superfamily, member 4)
- Armc5 (armadillo repeat containing 5)
- Elf4 (E74 like ETS transcription factor 4)
- Rps6 (ribosomal protein S6)
- Crip3 (cysteine-rich protein 3)
- Psmb10 (proteasome (prosome, macropain) subunit, beta type 10)
- Tnfsf4 (tumor necrosis factor (ligand) superfamily, member 4)
- P2rx7 (purinergic receptor P2X, ligand-gated ion channel, 7)
- Mef2c (myocyte enhancer factor 2C)
- Ebi3 (Epstein-Barr virus induced gene 3)
- Cxcl12 (C-X-C motif chemokine ligand 12)
- Rc3h2 (ring finger and CCCH-type zinc finger domains 2)
- Malt1 (MALT1 paracaspase)
- Lyn (Lyn proto-oncogene, Src family tyrosine kinase)
- Cd151 (CD151 antigen)
- Lilrb4a (leukocyte immunoglobulin-like receptor, subfamily B, member 4A)
- Lipa (lipase A, lysosomal acid type)
- Ephb6 (Eph receptor B6)
- Itgal (integrin alpha L)
- Vpreb1b (V-set pre-B cell surrogate light chain 1B)
- Lef1 (lymphoid enhancer binding factor 1)
- Fkbp1b (FK506 binding protein 1b)
- Plcl2 (phospholipase C-like 2)
- Washc1 (WASH complex subunit 1)
- Vav1 (vav guanine nucleotide exchange factor 1)
- Gapt (Grb2-binding adaptor, transmembrane)
- Dock2 (dedicator of cyto-kinesis 2)
- Card11 (caspase recruitment domain family, member 11)
- Fkbp1a (FK506 binding protein 1a)
- Muc19 (mucin 19)
- Tnfsf18 (tumor necrosis factor (ligand) superfamily, member 18)
- Shb (src homology 2 domain-containing transforming protein B)
- Slc11a1 (solute carrier family 11 (proton-coupled divalent metal ion transporters), member 1)
- Kctd9 (potassium channel tetramerisation domain containing 9)
- Slfn2 (schlafen 2)
- Prdx2 (peroxiredoxin 2)
- Cd209e (CD209e antigen)
- Bcl2 (B cell leukemia/lymphoma 2)
- Pcyt1a (phosphate cytidylyltransferase 1, choline, alpha isoform)
- Ncstn (nicastrin)
- Rc3h1 (RING CCCH (C3H) domains 1)
- Ctps1 (cytidine 5'-triphosphate synthase 1)
- Hspd1 (heat shock protein 1 (chaperonin))
- Zbtb32 (zinc finger and BTB domain containing 32)
- Ighe (Immunoglobulin heavy constant epsilon)
- Itgam (integrin alpha M)
- Ripk2 (receptor (TNFRSF)-interacting serine-threonine kinase 2)
- Abl1 (Abl proto-oncogene 1, non-receptor tyrosine kinase)
- Cd27 (CD27 antigen)
- Gja1 (gap junction protein, alpha 1)
- Rasgrp1 (RAS guanyl releasing protein 1)
- Myc (Myc proto-oncogene, bHLH transcription factor)
- Cxcr4 (C-X-C motif chemokine receptor 4)
- Ccnd3 (cyclin D3)
- Bax (BCL2-associated X protein)
- Ptprc (protein tyrosine phosphatase receptor type C)
- Alkbh5 (alkB homolog 5, RNA demethylase)
- Fosl2 (fos-like antigen 2)
- Cd79a (CD79A antigen (immunoglobulin-associated alpha))
- Satb1 (special AT-rich sequence binding protein 1)
- Prkcd (protein kinase C, delta)
- Cd180 (CD180 antigen)
- Il9r (interleukin 9 receptor)
- Dock8 (dedicator of cytokinesis 8)
- Itgb2 (integrin beta 2)
- Lmbr1l (limb region 1 like)
- Cd209c (CD209c antigen)
- Cd19 (CD19 antigen)
- Emp2 (epithelial membrane protein 2)
- Tlr4 (toll-like receptor 4)

GO term: lymphocyte proliferation
The expansion of a lymphocyte population by cell division.
Identifier: GO:0046651
Parent terms: is a mononuclear cell proliferation; is a lymphocyte activation
Child terms with annotated genes: natural killer cell proliferation (5); T cell proliferation (56); B cell proliferation (36)
